Gene list: egg activation (GO:0007343)
Species: Drosophila melanogaster
Database: FlyEnrichr library GO Biological Process GeneRIF
Set type: genes linked to the term through PubMed papers that mention both

Genes (12):
ave, Cdk1, chic, cnk, DCP1, gnu, Hsp83, Mlh1, ncd, png, PolG1, zld
